Transcription factor: NKX2-3 (NK2 homeobox 3)
Species: Homo sapiens
Database: ChEA3 tissue library, hematopoietic
Content: genes co-expressed with the factor in samples of this tissue

Co-expressed genes (300):
FOXC1, HOXB3, VIM, HOXA9, CHPF2, COL4A5, ATP8B4, GNA15, HOXA6, ETS2, MARCKSL1P1, SPNS2, BAHCC1, H1-10, MBOAT7, CFD, RHPN1, RPS24, RPL26, CAT, SLC38A10, IRX5, DMXL2, OR7E7P, HOXB4,
HOMER3, H2BC21, CPXM1, KRT17P6, SPN, OSBPL5, KRT17P2, TNRC18, TBC1D9B, AKT1, AHNAK, RALGDS, ANXA1, CLIP2, KDM5C, SOCS5P4, TRGC1, HOXA10, ARHGAP4, ARHGEF2, ZNF219, HOXA5, KLF13, RP11-666F17.2, CTNND2,
H3-3B, HOXB2, RP11-219A15.1, HSH2D, WASH5P, ACADVL, ESYT2, PKD1P1, PLCG2, ST3GAL4, FIGNL2, MSI2, CARD9, SYTL1, VSIR, RNF220, FLNA, TMEM164, RPS4X, MYO15B, ACTR1B, DOCK2, HOXB1, CICP14, IGHD3-10,
ZNF768, TRBV8-2, GRIFIN, RPL12, JUN, USP20, ABHD2, LENG8, MCL1, RPL23AP42, ELF4, RP11-488L18.4, RAB37, ADGRE5, RPL10A, H1-4, RP11-1212A22.1, FGFRL1, DDX17, PIEZO1, FLT3, HDAC10, RP11-958N24.1, IRF2BP2, MAMDC2,
PWWP2B, SLC25A29, H2BC20P, KRT17P1, HNRNPL, KCNAB2, NUFIP2, PRSS57, IGHD2-8, OR7E117P, INPPL1, H2AC18, DUSP10, IGSF22, OS9, CEBPA, LTB4R2, MAFK, MAN2B1, HOXB6, PBXIP1, MGAT4B, GRIK5, TRGJP, MAN2C1,
AC124914.3, FUT4, SMIM17, GAL3ST2, HOXB8, EEF2, DYRK1A, H2AC20, IGKV1-22, CPD, SELENOP, ANAPC2, RP3-431A14.4, KLF6, ATF3, H2AC21, TMEM259, FGF10, TAGLN2, RP11-19P22.10, HHEX, XBP1, MACROH2A1, PPP6R1, VPS51,
TRGV1, SLC75A1, DLG4, PLXNB2, CLCN7, KAT2A, DPP7, MDFI, ZXDC, CDHR5, RIN3, CTD-2381F24.1, FBRS, ACIN1, SERTAD2, PLEKHM2, ITPRID2, JUND, IGKV1D-22, SSH3, DDX39B, NPEPL1, MTA1, MYO1G, LRCH4,
SUN2, SUGP2, CT45A5, RPL32, PER1, ZNF185, CREG1, HMGA1P6, CDKN1B, LZTS2, H2AC6, AIFM3, MAP7D1, RIMBP3C, SNRNP70, CABIN1, TPT1, NOP9, MEGF6, AC093162.5, ACAP3, DNM1P32, SH3BP1, FZR1, CPA3,
PARVG, CCNA1, FOSL2, AC007919.19, PARP10, TGOLN2, TRBV6-7, LIMD2, OR7A10, PPP1R26, ZNF354B, ATG16L2, PRR7, NUMA1, STING1, CCDC188, RUNX1, UBQLN1, BLTP2, PLCB2, SF1, STAC3, CPT1A, PIK3R1, AHR,
TRGJP2, SPATA2L, CD99, ERF, PTTG1IP, STK26, MLLT6, IGHD3-16, P2RY4, GOLGA8N, RELA, IPPKP1, SFPQ, CAPN1, PIWIL4, DUSP8P1, RXFP4, IGLVIVOR22-2, PNPLA2, CSNK1G2, MTARC2, AADACP1, MLC1, IGHD2-2, DCAF15,
GRK6, PCSK4, SLC26A1, FBXL19, C11orf21, PDCD1, RASAL3, MAPK8IP3, GPSM1, SKOR1, RP11-363I22.3, TRA2B, CARD19, GOLGA8B, EMB, TRBV5-4, CYBA, TSC22D4, NCKAP1L, EVC, RPL17, PI4KA, STAT6, MATN4, TMEM102,
ZNF512B, TNFRSF4, ZDHHC8, ARRB1, LAMP1, RALY, NOP53, PLPPR3, TRAJ27, UBE2E1, RASGRP2, RPL39, FLII, UNC13D, TRAJ28, H2AC7, RPL37, PHRF1, RP4-816N1.8, NEURL4, SLC9A3, ZNF316, GAS7, MAZ, ATXN7L3
